congenital anomalies of the kidney and urinary tract 3
Homo sapiens, Alliance of Genome Resources disease annotations

A congenital anomalies of the kidney and urinary tract that has material basis in heterozygous mutation in the NRIP1 gene on chromosome 21q11-q21.

Identifier: DOID:0051078
Synonyms: CAKUT3; congenital anomalies of kidney and urinary tract 3; NRIP1-related condition
Parent terms: is a congenital anomalies of the kidney and urinary tract
Evidence codes: IAGP association of genotype and phenotype

Associated genes (1):
- NRIP1 (nuclear receptor interacting protein 1): implicated, IAGP
